Compound: Galacturonan
Species: Homo sapiens
Database: DSigDB
Evidence: text mining of abstracts

Genes named with it (1):
- CSTB (cystatin B): PMID 23951288, 23580752, 22563738, 22610346, 24367018
